Gene set: methionine biosynthetic process (GO:0009086)
Species: Drosophila melanogaster
Database: FlyEnrichr library GO Biological Process GeneRIF Predicted zscore
Set type: genes predicted for the term from their co-expression with genes already linked to it

Genes (55):
- lola (longitudinals lacking)
- Ptp69D (Protein tyrosine phosphatase 69D)
- raptor (raptor)
- Sirt1 (Sirtuin 1)
- Gyc76C (Guanylyl cyclase at 76C)
- Pfas (Phosphoribosylformylglycinamidine synthase)
- CycA (Cyclin A)
- l(2)gl (lethal (2) giant larvae)
- tor (torso)
- Tl (Toll)
- Girdin (girdin)
- asp (abnormal spindle)
- Cul1 (Cullin 1)
- Mvl (Malvolio)
- fs(1)M3 (female sterile (1) M3)
- Ctps (CTP synthase)
- ago (archipelago)
- msk (moleskin)
- ck (crinkled)
- Ranbp21 (Ranbp21)
- Mi-2 (Mi-2)
- polybromo (polybromo)
- drosha (drosha)
- dom (domino)
- Mgtor (Megator)
- sxc (super sex combs)
- pea (peanuts)
- Nup153 (Nucleoporin 153kD)
- elg1 (enhanced level of genomic instability 1)
- hyd (hyperplastic discs)
- Kdm5 (Lysine demethylase 5)
- Chd1 (Chromodomain-helicase-DNA-binding protein 1)
- gig (gigas)
- Sfmbt (Scm-related gene containing four mbt domains)
- fs(1)N (female sterile (1) Nasrat)
- Mondo (mondo)
- for (foraging)
- E(bx) (Enhancer of bithorax)
- SoYb (Sister of Yb)
- Cp190 (Centrosomal protein 190kD)
- Brca2 (BRCA2, DNA repair associated)
- Rme-8 (Receptor mediated endocytosis 8)
- srl (spargel)
- hop (hopscotch)
- sl (small wing)
- nito (spenito)
- ebi (ebi)
- chif (chiffon)
- Top2 (Topoisomerase 2)
- Nup358 (Nucleoporin 358kD)
- Tudor-SN (Tudor staphylococcal nuclease)
- smo (smoothened)
- rictor (rapamycin-insensitive companion of Tor)
- msl-1 (male-specific lethal 1)
- Polr2A (RNA polymerase II subunit A)
